Set: TG(15:0/20:3n6/18:3(9Z,12Z,15Z))
Species: Homo sapiens
Database: Harmonizome dataset HMDB Metabolites of Enzymes
Link: http://www.hmdb.ca/metabolites/HMDB43504
Set type: metabolite
Association: protein-metabolite associations by manual literature curation
Measurement: association by literature curation

Genes (34):
- MTTP (microsomal triglyceride transfer protein)
- LPL (lipoprotein lipase)
- LIPA (lipase A, lysosomal acid type)
- PNPLA4 (patatin like domain 4, phospholipase and triacylglycerol lipase)
- APOE (apolipoprotein E)
- PLB1 (phospholipase B1)
- LIPF (lipase F, gastric type)
- MOGAT2 (monoacylglycerol O-acyltransferase 2)
- PNLIPRP1 (pancreatic lipase related protein 1)
- CES1 (carboxylesterase 1)
- P4HB (prolyl 4-hydroxylase subunit beta)
- PNLIP (pancreatic lipase)
- CD36 (CD36 molecule (CD36 blood group))
- SLC27A1 (solute carrier family 27 member 1)
- APOA5 (apolipoprotein A5)
- MOGAT1 (monoacylglycerol O-acyltransferase 1)
- APOA1 (apolipoprotein A1)
- CPT1A (carnitine palmitoyltransferase 1A)
- CETP (cholesteryl ester transfer protein)
- APOB (apolipoprotein B)
- LIPC (lipase C, hepatic type)
- PNLIPRP2 (pancreatic lipase related protein 2 (gene/pseudogene))
- APOA4 (apolipoprotein A4)
- DGAT2 (diacylglycerol O-acyltransferase 2)
- MOGAT3 (monoacylglycerol O-acyltransferase 3)
- LIPG (lipase G, endothelial type)
- LIPE (lipase E, hormone sensitive type)
- APOC3 (apolipoprotein C3)
- CPT2 (carnitine palmitoyltransferase 2)
- CEL (carboxyl ester lipase)
- PNPLA3 (patatin like domain 3, 1-acylglycerol-3-phosphate O-acyltransferase)
- DGAT1 (diacylglycerol O-acyltransferase 1)
- MGLL (monoglyceride lipase)
- CPT1B (carnitine palmitoyltransferase 1B)
